TMEM79 (Homo sapiens): relations recorded in curated interaction databases

TMEM79 interacts with ABO (BioGRID) [PMID 25416956]; AMIGO1 (IntAct/BioGRID) [PMID 32296183]; ANKRD46 (IntAct/BioGRID) [PMID 32296183]; APOD (IntAct/BioGRID) [PMID 32296183]; ARL13B (IntAct/BioGRID) [PMID 32296183]; B3GAT3 (BioGRID) [PMID 33961781]; BRICD5 (IntAct/BioGRID) [PMID 32296183]; CHSY1 (BioGRID) [PMID 32924931]; CLEC7A (IntAct/BioGRID) [PMID 25416956, 31515488, 32296183]; COQ9 (IntAct/BioGRID) [PMID 32296183]; CPLX4 (IntAct/BioGRID) [PMID 32296183]; CYB5R3 (IntAct/BioGRID) [PMID 32296183]; DCTN1 (BioGRID) [PMID 34079125]; DDX17 (BioGRID) [PMID 32924931]; ECSIT (BioGRID) [PMID 33961781]; EMC2 (BioGRID) [PMID 33961781]; EMC7 (BioGRID) [PMID 33961781]; FAM209A (IntAct/BioGRID) [PMID 32296183]; FLG (BioGRID) [PMID 32924931]; FLOT2 (IntAct/BioGRID) [PMID 26186194, 28514442, 33961781]; FNDC9 (IntAct/BioGRID) [PMID 32296183]; FZD10 (BioGRID) [PMID 32924931]; FZD5 (BioGRID) [PMID 32924931]; FZD9 (BioGRID) [PMID 32924931]; GCNT2 (IntAct/BioGRID) [PMID 26186194, 28514442, 33961781].
TMEM79 interacts with GIMAP1 (IntAct/BioGRID) [PMID 32296183]; GOLPH3 (BioGRID) [PMID 32924931]; GPRC5C (BioGRID) [PMID 33961781]; GPRC5D (IntAct/BioGRID) [PMID 32296183]; HNF4A (BIND) [PMID 14988562]; LDLRAD1 (IntAct/BioGRID) [PMID 32296183]; LPAR3 (IntAct/BioGRID) [PMID 32296183]; MAP6 (BioGRID) [PMID 32924931]; MPZL3 (BioGRID) [PMID 33961781]; NDUFAF1 (BioGRID) [PMID 33961781]; NOL8 (BioGRID) [PMID 32924931]; NWD1 (BioGRID) [PMID 32924931]; PELI2 (IntAct/BioGRID) [PMID 32296183]; PLN (IntAct/BioGRID) [PMID 24722188]; PLP2 (IntAct/BioGRID) [PMID 25416956, 31515488]; PVR (IntAct/BioGRID) [PMID 32296183]; RNF8 (IntAct/BioGRID) [PMID 21516116, 25416956, 31515488, 32296183]; RPRM (IntAct/BioGRID) [PMID 25416956, 32296183]; SDAD1 (BioGRID) [PMID 32924931]; SEC22A (IntAct/BioGRID) [PMID 25416956, 31515488, 32296183]; SENP5 (BioGRID) [PMID 32924931]; SERP1 (IntAct/BioGRID) [PMID 25416956]; SFTPC (IntAct/BioGRID) [PMID 25416956, 25910212, 26871637, 31515488, 32296183]; SLN (IntAct/BioGRID) [PMID 25416956, 31515488]; SYTL4 (BioGRID) [PMID 32924931].
TMEM79 interacts with TEX264 (IntAct/BioGRID) [PMID 25416956, 31515488, 32296183]; TMEM100 (IntAct/BioGRID) [PMID 25416956]; TMEM126A (BioGRID) [PMID 33961781]; TMEM14C (IntAct/BioGRID) [PMID 32296183]; TMEM254 (IntAct/BioGRID) [PMID 32296183]; TMEM97 (IntAct/BioGRID) [PMID 32296183]; TMPRSS2 (IntAct/BioGRID) [PMID 32296183]; TMPRSS4 (IntAct/BioGRID) [PMID 25416956]; TNMD (IntAct/BioGRID) [PMID 25416956, 31515488, 32296183]; TOP3A (BioGRID) [PMID 32924931]; TRAM1L1 (IntAct/BioGRID) [PMID 32296183]; TTN (BioGRID) [PMID 32924931]; TTYH3 (BioGRID) [PMID 33961781]; UBR5 (BioGRID) [PMID 32924931]; USP8 (BioGRID) [PMID 32924931]; ZCCHC12 (IntAct/BioGRID) [PMID 32296183].